Disease: congenital disorder of glycosylation Ih
Species: Rattus norvegicus
Database: Alliance of Genome Resources disease annotations
Description: A congenital disorder of glycosylation I that is characterized by gastrointestinal symptoms (diarrhea, vomiting, feeding problems with failure to thrive, protein-losing enteropathy), edema and ascites (including hydrops fetalis), hepatomegaly, renal tubulopathy, coagulation anomalies due to thrombocytopenia, brain involvement (psychomotor delay, seizures, ataxia), facial dysmorphism (low-set ears and retrognathia), pes equinovarus, and muscular hypotonia and has material basis in heterozygous mutation in the gene encoding dolichyl-P-glucose:Glc-1-Man-9-GlcNAc-2-PP-dolichyl-alpha-3-glucosyltransferase on chromosome 11q14.
Identifier: DOID:0080560
Synonyms: ALG8-CDG; ALG8 CONGENITAL DISORDER OF GLYCOSYLATION; CDG1H; CDG IH; CDGIH; congenital disorder of glycosylation 1h
Parent terms: is a congenital disorder of glycosylation type I; is a autosomal recessive disease
Evidence codes: IEA electronic annotation

Associated genes (1):
- Alg8 (ALG8, alpha-1,3-glucosyltransferase): implicated via orthology, IEA based on ALG8 (Hsa)
